Disease: myofibrillar myopathy 5
Species: Caenorhabditis elegans
Database: Alliance of Genome Resources disease annotations
Description: A myofibrillar myopathy that has material basis in heterozygous mutation in the FLNC gene on chromosome 7q32.
Identifier: DOID:0080096
Synonyms: filamin C-related myofibrillar myopathy; filaminopathy; filaminopathy, autosomal dominant; MFM5; MFM, filamin C-related
Parent terms: is a autosomal dominant disease; is a myofibrillar myopathy
Evidence codes: IEA electronic annotation

Associated genes (1):
- fln-1 (Calponin-homology (CH) domain-containing protein;FiLamiN (actin binding protein) homolog): implicated via orthology, IEA based on FLNC (Hsa), Flnc (Mmu), cher (Dme)
